Organism: Saccharomyces cerevisiae S288C
Source: Saccharomyces Genome Database phenotype annotations

Genes whose perturbation gives this phenotype (15):
- SDH2 (succinate dehydrogenase iron-sulfur protein subunit SDH2): unspecified, classical genetics, semisynthetic medium PMID:8878673
- SDH7 (Sdh7p): unspecified, classical genetics, semisynthetic medium PMID:8878673
- ICL1 (isocitrate lyase 1): unspecified, classical genetics, semisynthetic medium PMID:8878673
- BCY1 (cAMP-dependent protein kinase regulatory subunit BCY1): null, classical genetics, similar results with raffinose, galactose, glycerol, and pyruvate PMID:3037314
- MLS1 (malate synthase MLS1): unspecified, classical genetics, semisynthetic medium PMID:8878673
- ACO1 (aconitate hydratase ACO1): unspecified, classical genetics, semisynthetic medium PMID:8878673
- IDH1 (isocitrate dehydrogenase (NAD(+)) IDH1): unspecified, classical genetics, semisynthetic medium PMID:8878673; reduction of function, classical genetics, semisynthetic medium PMID:1939242
- RTG2 (Rtg2p): unspecified, classical genetics, semisynthetic medium PMID:8878673
- MDH2 (malate dehydrogenase MDH2): unspecified, classical genetics, semisynthetic medium PMID:8878673
- MDH1 (malate dehydrogenase MDH1): unspecified, classical genetics, semisynthetic medium PMID:8878673
- IDH2 (isocitrate dehydrogenase (NAD(+)) IDH2): unspecified, classical genetics, semisynthetic medium PMID:8878673; null, classical genetics, semisynthetic medium PMID:1939242; reduction of function, classical genetics, semisynthetic medium PMID:1939242
- FBP1 (fructose 1,6-bisphosphate 1-phosphatase): unspecified, classical genetics, semisynthetic medium PMID:8878673
- SDH4 (succinate dehydrogenase membrane anchor subunit SDH4): unspecified, classical genetics, semisynthetic medium PMID:8878673
- CIT1 (citrate (Si)-synthase CIT1): unspecified, classical genetics, semisynthetic medium PMID:8878673
- PCK1 (phosphoenolpyruvate carboxykinase PCK1): unspecified, classical genetics, semisynthetic medium PMID:8878673

Phenotype: utilization of carbon source: absent (potassium acetate)
Parent terms: is a utilization of carbon source: absent
